# IRE1-RACK1-PP2A complex

Organism: Mus musculus
Source: Gene Ontology annotations
Aspect: cellular component
Evidence codes: IEA electronic annotation; ISO sequence orthology

A protein complex consisting of IRE1 (Inositol-requiring enzyme-1), RACK1 (Receptor of activated protein kinase C 1, GNB2L1) and PP2A (protein phosphatase 2A). RACK1 acts as an adaptor to bridge an interaction between IRE1 and PP2A.

Genes annotated directly (2):
- Ern1 (endoplasmic reticulum to nucleus signalling 1): part of, IEA; ISO
- Rack1 (receptor for activated C kinase 1): part of, IEA; ISO

Identifier: GO:1990630
Parent terms: is a protein-containing complex
